# endoplasmic reticulum distribution: abnormal

Organism: Saccharomyces cerevisiae S288C
Source: Saccharomyces Genome Database phenotype annotations

The localization and placement of endoplasmic reticulum (ER) within a cell or between separating cells.

Genes whose perturbation gives this phenotype (4):
- SEC3 (GTP-Rho binding exocyst subunit SEC3): null, classical genetics, defective cortical ER inheritance, with severe delay in delivery of cortical ER to daughter cells PMID:12960429
- SEC5 (exocyst subunit SEC5): null, classical genetics, large fraction of cells have little or no cortical ER PMID:15583030
- YPT11 (Rab family GTPase YPT11): null, classical genetics, defect in the accumulation of cortical ER in the tips of buds, regardless of size PMID:22119524
- SEC8 (exocyst subunit SEC8): conditional, classical genetics, permissive temperature (23°C), ER is not present in small buds PMID:15596717
